Organism: Homo sapiens
Source: Harmonizome dataset PFOCR Pathway Figure Associations 2023
Set type: pathway

Genes (10):
CAMK2A, GNAS, PTEN, MLEC, RYR2, PLN, TAB1, TAB2, GNG2, PPID

Gene set: PMC3245119__F2
Non-canonical Wnt-signaling pathway (Pathway Figure Optical Character Recognition, )
Study: PMC3245119
Link: https://pfocr.wikipathways.org/figures/PMC3245119__F2.html
